Organism: Rattus norvegicus
Source: Gene Ontology annotations
Aspect: biological process
Evidence codes: IDA direct assay; IEA electronic annotation; ISO sequence orthology

Genes annotated directly (3):
- Dpys (dihydropyrimidinase): involved in, IDA PMID:8307005
- Nt5m (5',3'-nucleotidase, mitochondrial): involved in, IEA; ISO
- Upp2 (uridine phosphorylase 2): involved in, IEA; ISO

Genes annotated directly: involved in, ISO (4):
Upp1, Nt5c, Tymp, Nt5c3a

Shown not to apply (1):
- Upp1 : involved in, ISO

GO term: dTMP catabolic process
The chemical reactions and pathways resulting in the breakdown of dTMP, deoxyribosylthymine monophosphate.
Identifier: GO:0046074
Synonyms: dTMP breakdown; dTMP catabolism; dTMP degradation
Parent terms: is a pyrimidine deoxyribonucleoside monophosphate catabolic process; is a pyrimidine deoxyribonucleotide catabolic process; is a dTMP metabolic process
